Organism: Aspergillus nidulans FGSC A4
Source: Gene Ontology annotations
Aspect: molecular function
Evidence codes: IBA biological aspect of ancestor; IEA electronic annotation

Genes annotated directly (1):
- ANIA_04836 (SD08430p): enables, IBA; IEA

GO term: acetyl-CoA transmembrane transporter activity
Enables the transfer of acetyl-CoA from one side of a membrane to the other. Acetyl-CoA is a derivative of coenzyme A in which the sulfhydryl group is acetylated; it is a metabolite derived from several pathways (e.g. glycolysis, fatty acid oxidation, amino-acid catabolism) and is further metabolized by the tricarboxylic acid cycle. It is a key intermediate in lipid and terpenoid biosynthesis.
Identifier: GO:0008521
Parent terms: is a organophosphate ester transmembrane transporter activity; is a nucleobase-containing compound transmembrane transporter activity; is a sulfur compound transmembrane transporter activity
